Organism: Sus scrofa
Source: Gene Ontology annotations
Aspect: cellular component
Evidence codes: IBA biological aspect of ancestor; IEA electronic annotation

Genes annotated directly (6):
- SH3BP1 (SH3 domain binding protein 1): colocalizes with, IEA
- MYRIP (myosin VIIA and Rab interacting protein): part of, IEA
- EXOC5: part of, IBA
- EXOC4: part of, IEA
- EXOC6B: part of, IBA; IEA
- EXOC6: part of, IBA; IEA

Genes annotated directly: part of, IEA; IBA (9):
EXOC1 EXOC2 EXOC3 EXOC3L1 EXOC3L2 EXOC3L4 EXOC7 EXOC8 TNFAIP2

GO term: exocyst
A vesicle tethering complex peripherally associated with the plasma membrane that determines where vesicles dock and fuse. At least eight complex components are conserved between yeast and mammals.
Identifier: GO:0000145
Synonyms: exocyst complex; Sec6/8 complex
Parent terms: is a vesicle tethering complex; part of cell cortex
